Organism: Homo sapiens
Source: Harmonizome dataset Reactome Pathways 2024
Set type: pathway
Association: protein-pathway associations from curated pathways
Measurement: association by literature curation

Genes (262):
KL, RAC1, UBB, FGF9, PIK3CB, CREB1, PPP2R5D, CSNK2B, FRS2, CSNK2A2, PSMA3, SUZ12, FGF20, NR4A1, HDAC2, ICOS, FGF6, HDAC7, RNF2, TNRC6C, FYN, HDAC3, PREX2, FOXO6, AGO3,
ATN1, EGFR, IL1RAP, RAC2, UBA52, FLT3LG, CSNK2A1, ADRM1, CNOT6L, HBEGF, PIP4K2A, EREG, PSMD14, FOXO3, PHC3, FGF22, PSMA2, NRG4, TRAF6, PSMD7, PPP2R1A, NTRK2, SCMH1, SEM1, GSK3A,
MAPKAP1, NTF4, CHD3, RRAGC, PPP2R5E, FGF1, PSMA7, PTPN11, AGO4, PIK3R1, PSMC5, PSMC1, MTOR, CASP9, PSMD8, TRIB3, MTA3, RHEB, AKT1S1, THEM4, IL33, ATF2, CBX6, PIK3CD, ERBB2,
PIK3R3, KIT, MAPK3, PSMB6, MAPK1, IRAK1, RRAGB, IL33R, NR2E1, INS, RRAGD, PPARG, RPTOR, MOV10, FGFR2, OTUD3, TSC2, KDM1A, TNKS, SGK1, MTA2, PIP5K1A, XIAP, RICTOR, HDAC1,
GATAD2A, RING1, PDGFRB, RRAGA, NTRK3, SALL4, GSK3B, RPS6KB2, LAMTOR4, CHUK, PIP4K2C, PSMB2, LAMTOR3, PSMB5, AGO2, PSMC4, REST, FGF8, LAMTOR1, PSMC3, PIP4K2B, FGF10, CBX8, SNAI1, BMI1,
PSMC2, IER3, PIK3CA, MLST8, GRB2, MTA1, FRK, IRS2, TP53, HDAC5, PPP2CB, ESR1, TNRC6B, FGF18, FLT3, PSMD13, FOXO1, USP13, ESR2, PSMB1, PSMB3, BDNF, AGO1, PIK3AP1, ERBB3,
RCOR1, CHD4, PRR5, NRG1, PHC2, RHOG, FGF3, CDKN1A, PPP2R5A, RPS27A, LCK, STUB1, STRN, FGF4, PSMB7, IRAK4, EGF, BAD, PIP5K1B, GAB1, PTEN, FOXO4, PHLPP1, PSMA1, EZH2,
LAMTOR2, PHLPP2, AKT2, PSMD3, PPP2R5C, CBX2, TRAT1, CDKN1B, KITLG, LAMTOR5, AKT1, EGR1, FGF17, PDGFB, MDM2, JUN, UBC, TGFA, CD19, PSMD11, WWP2, TRIM27, NEDD4, PSMC6, ERBB4,
SLC38A9, RBBP7, GATAD2B, PDPK1, SNAI2, PSMA6, PSMD12, FGFR4, FGF5, EED, PIP5K1C, FGF19, PSMD6, VAV1, MECOM, MYD88, AKT3, INSR, RNF146, MKRN1, PSMD1, KLB, BTC, NTF3, GAB2,
PDGFRA, NRG3, PSMB4, FGF16, CD86, MET, USP7, PPP2R1B, MAF1, HGF, FGF7, IRS1, FGF23, PSMA5, PHC1, MBD3, PPP2R5B, PIK3R2, PDGFA, AREG, CD28, SRC, FGFR1, PSMA4, TNRC6A,
PML, CBX4, NRG2, CD80, TNKS2, FGFR3, PPP2CA, VAPA, FGF2, RBBP4, PSMD2, EPGN

Gene list: PIP3 activates AKT signaling
Link: https://reactome.org/PathwayBrowser/#/R-HSA-1257604
